Organism: Homo sapiens
Source: Enrichr library ClinVar 2025
Set type: genes associated with a disease
Resource: https://www.ncbi.nlm.nih.gov/clinvar/

Genes (42):
HNRNPC, LMNB2, WT1, COQ2, ACTN4, NPHS1, CD2AP, PMM2, SCARB2, AXDND1, CFH, COL4A4, NPHS2, NLRP3, FAT1, ITGB4, NPHP3, ANLN, TRIM8, TRPC6, MYH9, EYA1, NPHP1, PAX2, CUBN,
CFB, RPGRIP1L, CFI, COL4A5, COQ8B, SLC17A5, LMX1B, COL4A3, PLCE1, APOL1, INF2, CRB2, C3, NPHP4, SMARCAL1, MYO9A, MYO1E

Gene set: FOCAL SEGMENTAL GLOMERULOSCLEROSIS
